GOBP_ANTIGEN_PROCESSING_AND_PRESENTATION_OF_PEPTIDE_ANTIGEN_VIA_MHC_CLASS_I
Homo sapiens, MSigDB 2026.2.Hs, GO biological process

antigen processing and presentation of peptide antigen via MHC class I

Exact source: GO:0002474

Members (34):
ACE, AZGP1, B2M, CALR, CLEC4A, ERAP1, ERAP2, HFE, HLA-A, HLA-B, HLA-C, HLA-E, HLA-F, HLA-G, HLA-H, IDE, IFI30, IKBKB, LNPEP, MFSD6, MPEG1, PDIA3, PSMB10, RAET1E, RAET1G,
RAET1L, SAR1B, TAP1, TAP2, TAPBP, TAPBPL, ULBP1, ULBP2, ULBP3
